HLX (H2.0 like homeobox)
Homo sapiens, ChEA3 tissue library, prostate

Content: genes co-expressed with the factor in samples of this tissue

Co-expressed genes (300):
TMEM37 SLAMF1 FASLG FAM78B GJC2 MAP10 KCNK2 ASPRV1 RPSAP18 RP11-456P18.2 CD247 CATSPERE RPL15P3 TMEM169 FMO3 TMEM81 HYAL1 MPZ CCRL2 TSNAX-DISC1 RGS18 ZMYND10 ERFE M1AP AL513523.1
AL513523.2 CXCR2P1 OXER1 RFX8 C1orf105 CLEC4F KLHDC8A OR2W3 FTOP1 CCR3 NLRC4 LYG1 ESPNL SLC23A3 BST1 POMC RP11-694I15.7 PJVK DRC1 MFSD2B AP000705.8 RP11-111H13.1 UCN FAM124B GPR55
AC008074.5 RP13-512J5.1 DOK1 KBTBD12 AC090804.1 ICOS IHO1 RBM44 AC005517.3 HAPLN2 VAX2 IL18RAP HOXD1 HOXD4 FAHD2CP ABCG5 ZC3H11B ADGRF3 CROCC2 TACR1 AC093162.5 FCRLA CCR2 HMGB1P3 DPT
H3P16 CDK15 CCR5 RP11-333E13.4 TLR5 AC006011.4 NRADDP ARHGAP30 CD244 XXCOS-LUCA11.5 RP11-382D8.3 SLC6A1 SNORC MATN3 RXRG HOXD3 IL10 ZAP70 RIMKLBP2 AC013264.1 SNTG2 RP11-562I5.1 CHI3L1 SCTR CX3CR1
FCGR2C SUSD5 ANKRD53 ZNF670 NDUFAF4P3 HNRNPA1P59 DISP1 NCF2 RP11-383G10.3 VIT CCR1 FBLN7 OR7E91P SERTAD4 SPINK8 PPOX GRM2 SIX2 AC097359.2 TMEM198 FCGR3B ZPBP2 ARIH2OS NLRP3 CIMIP2C
TBX19 EFHB TNN RP11-348H3.2 AC090958.1 RP11-488L18.3 SNX25P1 RPS7P10 ECEL1 MTARC2 RP11-397E7.4 TNFAIP6 NRROS DMRTC2 PRG4 AXDND1 GPBAR1 SH2D1B FCRLB RPSAP16 HSD17B7P1 SLAMF6 AC009060.2 PRR13P1 CD200R1
SHISA4 CRYBA2 TUBA5P DNASE1L3 SPATA31H1 XCL2 VSTM1 NONOP2 RP11-401N16.2 ADCY10 HMGB1P31 RP11-724O16.1 CLEC3B CFAP65 LIPT1 ZNF669 RP11-175B9.2 METTL18 CRHBP RUFY4 CTA-253N17.1 CXCR1 LINGO4 MTND5P25 RP11-134G8.6
RPS7P1 FCF1P7 PRSS42P GCKR PTPRVP RP11-820K3.3 S100Z NPL MAP3K19 LRRN2 STK32B ACVR1C MKRN2OS IL12B MORN2 SWT1 ARHGEF33 CACNA1E CD8B CR1L RP11-573D15.1 MCEE AC004980.9 LGR6 NAT8B
RP11-175B9.3 CASQ2 CHRNA1 TIMP4 ZCWPW2 HECW2 KLHL30 COLGALT2 RPSAP22 RPS3AP5 CRYGS AC009948.7 RP11-29H23.6 MED28P3 KCNT2 CHST13 DCLK3 BTLA PLEK AC125238.3 ZNF501 PROK2 CYS1 RASL11B FCMR
SLC25A20 BFSP2 GZMK FCER1G CDK4P1 CD207 RP5-979D14.1 PRSS44P UBE2FP1 LAX1 DKK2 DNM3 GZMA QPCT ITPRIPL1 NHLH1 ROPN1L AC006994.3 GPA33 FANCD2OS CTLA4 CFH FAM177B EMC3 GYPE
SNHG33 TNFSF4 RPL23AP23 RPIA MRPS18AP1 CD48 RP4-612B18.3 LDHC LAMTOR5P1 FGFBP2 CYCSP4 RP11-168A11.4 CIDECP1 COLQ RP11-585F1.6 TMEM42 CD180 RP11-345I18.4 AC090958.5 RP11-195C7.3 C1GALT1C1L CXCR2 DPM3 CD1E GP9
CNRIP1 KLHDC8B RCSD1 TFF2 PDCD1 RPL37A IGHVII-44-3 RP11-29O13.1 PEBP1P3 OBSCN-AS1 SELL TIGIT VAMP5 KLKB1 RPL21P135 PACC1 RP11-177B4.1 CFAP96 RBMXP4 RPSAP70 ARHGAP25 SLC22A16 LY75 PLCL2 ABHD14A-ACY1
